GO term: regulation of phospholipid catabolic process
Species: Rattus norvegicus
Database: Gene Ontology annotations
Description: Any process that modulates the rate, frequency, or extent of phospholipid catabolism, the chemical reactions and pathways resulting in the breakdown of phospholipids, any lipid containing phosphoric acid as a mono- or diester.
Identifier: GO:0060696
Parent terms: is a regulation of lipid catabolic process; is a regulation of phospholipid metabolic process
Regulates: regulates phospholipid catabolic process
Child terms with annotated genes: regulation of phosphatidylcholine catabolic process (3); positive regulation of phospholipid catabolic process (5); regulation of sphingomyelin catabolic process (2)
Aspect: biological process
Evidence codes: ISO sequence orthology

Genes annotated directly (1):
- Idh1 (isocitrate dehydrogenase (NADP(+)) 1): acts upstream of or within, ISO

Further genes annotated to more specific terms (8):
Prkcd, Ldlr, Apoc2, Enpp7, Pla2g5, Pla2g6, Apoc1, Scarb1
